Organism: Gallus gallus
Source: miRDB v6.0
Method: targets predicted by MirTarget, scored from 50 to 100; a score above 80 is most likely real

Predicted targets, score 80 to 90 (358):
ZMIZ1, PTPN14, USP42, APBA2, GET4, AKAP6, UGGT2, TSHZ1, CAMK2G, MIS18A, GRB10, RBM18, IL18, PI4KA, USP38, ZNF644, FZD2, FGFR2, GRIA4, IKZF2, EFR3A, CLGN, CPEB4, SSR1, EPHA3,
SLC10A2, SLC6A19, GDNF, CERT1, SVOPL, CADNL, NFKB1, TESK2, GRPEL2, CEP104, MBD5, MSH4, CDS2, MBOAT2, PARP16, MAT1A, IL33R, MTTP, PLCE1, AMPH, PTPN13, MAMLD1, ARID4B, HMGB2, BTBD3,
CNTNAP5, PCDH10, LHX9, AIDA, STC1, AKAP11, MATN1, EIF4G2, ATP6V1A, GLTSCR1L, SP9, PAIP2B, CCNG2, PTPRG, UBE4B, RAP1GAP3, NR2C2, MRPS9, ZBTB21, ARHGAP24, SLC2A13, IRS2, ITK, RPAP3, ZNF362,
TRIL, HOPX, DLD, ZNF532, TCEB1, LRP4, TOX3, CEP85L, KDM7A, ATP23, EYA3, FSTL5, ALDH1A3, ARL5A, POLDIP2, LGR4, CLVS2, SDCCAG8, NUP50, LRATD1, IL8L2, NOXO1, FYCO1, ARHGEF9, WBP2,
TMEM43, ARHGEF38, GTF2A1, BCAS3, C15ORF40, MYPN, SOX7, CAMSAP2, VPS13C, MFSD4B, CPN1, TTC39B, FAM81A, PAPD7, SOCS3, SPECC1, NCK1, LOC100858131, GALNT9, PCDH18, RBM47, ATP1B4, PDSS1, ITGB1BP1, SYNE3,
ACTC1, PDP1, SLC13A4, PHF21A, CCBE1, KLHL5, HMGCS1, ABCG4, BHLHE23, ENTREP2, DIPK2B, ARIH1, LARP4B, LIN54, PIK3CB, PLK1, INPP5F, ARL14EP, KDM1B, SPOCK1, ADPRH, GADL1, PLAU, EIF5A2, CNTNAP4,
SH3BP5, BRD1, CHD9, LGR5, B3GNT5, ADAM12, PRRX1, PRELID3B, TNFAIP8, PAFAH1B1, LOC428851, RFNG, RELL1, XRN1, HOXA7, MAP4K3, ZBTB34, OTUD7A, KCNT2, ATF7IP, LOC422151, SERTAD4, OTUD4, MYO1E, GK2,
LHX8, PDC, UBE2H, AADACL4B, PDZD2, MLXIP, KCNMB4, NKD1, FRMPD4, GPC5, MAP4K5, GREM2, TMX3, UCK2, OSGIN2, NUFIP2, EIF4G3, ANKLE2, PIK3CG, STK11IP, CNTN1, PPP1CC, HNRNPK, USP7, RBM24,
DENND5A, SEL1L, MMD2, RBP4, SLC44A5, GDAP2, PREX2, YPEL2, RC3H2, CCDC127, HBS1L, SMAP1, MTPAP, TMEM65, FRS2, CPSF6, DNAJA3, LRCH2, EGFR, SH3PXD2B, GRIN2A, ZAR1L, SNAP91, NLGN1, TDG,
NRP1, ELAVL4, ESYT2, FERMT2, RALA, BOC, MCF2L2, IPCEF1, RMI1, PKD1, CHAC2, METTL4, DYNLT1, SNX10, NAA25, KLHL31, LOC107049174, ERG, PASD1, RNF182, SIPA1L2, SLC25A12, DLG2, SEMA5A, EDAR,
SLIT2, DCUN1D1, SPOPL, STK32B, DYNC1I2, ACVRL1, B3GNT2, ZEB1, LOC107051846, ANO6, MINDY3, CIB2, GATA4, ANTXRL, ZCCHC24, FZD1, RHOB, SEMA6A, C6orf120, PPFIA1, FBXO3, CPT1A, PCMTD1, FNDC3B, TFAP2B,
LONRF1, CREG2, PEDS1, KIAA1549L, NTRK3, MBNL2, FAM177A1, ADAMTS5, ECE1, LOC419112, CCNT2, MMACHC, MVB12B, DCP1A, TSC22D2, RSBN1L, RAB3IP, THSD7A, SRD5A3, CGRRF1, CRCBL, MAP2K1, EPHA2, ZFYVE28A, SPRY1,
TBX2, NCBP3, KLHL29, RPH3A, HIC2, RIN3, RNF149, GAD2, LARGE1, VDAC2, GRIA2, COL13A1, DGKD, GTF2B, FOXN2, LOC769510, ADHFE1, RHOF, MAP6, LRRFIP2, PUM2, BCL10, NFAT5, MAPRE2, EPB41L3,
TENT5A, EPDR1, ANKS6, DR1, ZNF207, STX16, MCF2, GPATCH3, TMEM87B, PRKCE, OFCC1, DGKQ, RNF7, EXOC2, RAI14, SPOCK3, NEXN, UBE2D2, ACSL3, NOTCH1, SYNGR3, QSER1, NKX6-2, SLC13A3, LMTK2,
GJA1, HSD17B3, DYL1, HIP1R, MYRIP, C16orf52, STC2, NHS

Predicted targets, score 90 to 100 (342):
ABI1, ABRAXAS2, ADAMTS3, ADAMTSL1, ADAMTSL3, ADGRB3, ADGRL2, AEBP2, AFF4, AGMO, ANKRD50, ANKRD52, AOAH, ARHGAP42, ARHGEF5, ARID4A, ARID5B, ARL8B, ASAP1, ATAD5, ATE1, ATG13, ATOSA, ATP1B1, ATRX,
BBX, BDNF, BIK, BMP5, BNC1, BORCS5, BRD3, BRSK1, BRWD3, C17orf75, C5orf24, CALD1, CAMK2D, CARF, CASKIN1, CAV2, CCDC126, CCSAP, CCSER1, CDC42BPA, CDH9, CDKL5, CEP120, CHD1, CHDH,
CHST12, CHSY3, CLMN, CLOCK, CLSTN2, CNST, CNTN4, COL12A1, COL8A1, CRB2, CSDE1, CSF3, CYP26A1, DACH1, DACT1, DCLK1, DLL1, DLST, DMXL1, DNAJB12, E2F3, EBF3, EDN1, EDN2, EGF,
EHF, ELF1, ELL2, ELMO1, ELOVL5, ENPP2, EPM2A, EREG, ERN1, ERO1B, ESR2, ETV1, F3, FAM169A, FAM222B, FAM49B, FAT4, FBXO8, FGF20, FGFRL1, FGL1A, FLRT2, FLRT3, FMNL2, FOXO1,
FREM2, FRY, FUT9, GAB1, GABPB1, GABRA1, GABRA2, GABRA4, GALNT11, GAN, GAPVD1, GPD2, GPR63, GRK5, HACE1, HAPLN1, HGF, HHIP, HIGD1C, HIVEP2, HOOK1, HOXA11, HOXC10, HOXD13, HS1BP3,
HSD17B7, HUS1, IL6, INFG, INO80C, INPP4A, INPP4B, INPP5B, INSYN1, INTS6, IQSEC1, IRX5, ITGB8, JAG1, JMY, JPH1, KAT2B, KBTBD3, KCNH8, KCNJ15, KDM4A, KIF13B, KLF15, KLHL1, KLHL2,
KNDC1, KPNA5, LANCL3, LCA5, LEF1, LIN7A, LIN7C, LOC107056377, MAFK, MAP4K4, MAPRE1, MBLAC2, MBOAT1, MBTPS1, MED4, MEF2A, METAP2, MICU3, MOB4, MORC1, MREG, MTM1, MTMR10, MYBL1, MYH9,
NAMPTP1, NBEAL1, NCOA3, NETO2, NFATC2, NFATC3, NFE2L2, NOVA1, NOX4, NPTN, NR5A2, NR6A1, NUP88, NXNL2, OGFRL1, ONECUT2, OSBPL2, OSBPL3, PACSIN2, PALM2AKAP2, PAPPA, PARP8, PAWR, PCDH7, PCDH9,
PCGF3, PCSK2, PDE10A, PDLIM5, PEX26, PFKFB3, PHF21B, PITPNM2, PLCH2, PLEKHF2, POM121C, POU2F1, PPFIBP1, PPM1A, PPP2R5C, PRDM1, PRKAR2B, PTAR1, PTBP3, PTGS2, PTP4A1, PTPRZ1, RAB21, RAB22A, RAP1A,
RASA2, RASEF, RBFOX1, RBM20, RELCH, REPS1, RERE, RGS17, RGS7BP, RHOBTB3, RHOH, RIMKLB, RIMS2, RNF24, RNF43, ROBO2, ROCK2, RORA, RPA3, RPRD1A, RPS6KA2, RRN3, RUNDC3B, SACS, SAMSN1,
SAR1B, SASS6, SCN5A, SDC2, SEPHS1, SERPINI1, SERTAD2, SFRP4, SGK1, SH3PXD2A, SHCBP1, SHISA6, SIAH1, SIK1, SIX5, SKIV2L2, SLC25A16, SLC25A37, SLC35A3, SLC35G1, SLC36A4, SLC6A15, SLCO4A1, SLCO5A1, SLITRK4,
SLITRK6, SLMAP, SNTB1, SNX16, SORBS1, SP4, SPCS2, SPRED1, SPTB, ST18, ST3GAL5, STAM, STAMBPL1, STK17B, STK26, STK39, STRN, STX11, SUSD4, SYNM, TAPT1, TBC1D22B, TBC1D32, TEC, TET2,
THBS1, TMEFF1, TMEM120B, TMEM168, TMEM169, TMEM200A, TMEM204, TNFRSF11B, TOP1, TOX, TP53INP2, TRPM7, TSHZ2, TTBK2, UBASH3B, UBL3, UBR1, UGCG, USP48, VAPB, VPS37A, VSTM2A, WAPL, WNT4, WSB1,
WWC2, XPO1, YIPF4, YTHDC1, YWHAZ, ZBED1, ZDHHC21, ZFPM2, ZIC4, ZMAT3, ZMYND11, ZNF236, ZNF292, ZNF830, ZNRF3, ZPBP1, ZSWIM6

Transcript models since retired from RefSeq, score 80 or more (518):
XM_015288510, XM_015301374, XM_015279325, XM_015295482, XM_015283527, XM_015298618, XM_004938482, XM_015283510, XM_015283899, XM_015297413, XM_416117, XM_015298613, XM_015301620, XM_015285434, XM_015288306, XM_015288323, XM_415857, XM_015294538, XM_015284971, XM_015281283, XM_015278348, XM_015291652, XM_015290681, XM_015289973, XM_015278055,
XM_015287475, XM_015291057, XM_015294595, XM_015293034, XM_015290666, XM_015290952, XM_015288854, XM_015283778, XM_015290669, XM_015301618, XM_015295478, NM_205468, XM_015286513, XM_015294265, XM_015290914, XM_015285552, XM_015286766, XM_015282982, XM_015288500, XM_015290672, XM_015288494, XM_004940041, XM_015293025, XM_425161, XM_015280445,
XM_015290341, XM_015280879, XM_015279003, XM_015298628, XM_015285889, XM_015293036, XM_015283514, XM_015298560, XM_015293823, XM_015284958, XM_004949285, XM_004940040, XM_015288304, XM_015278478, XM_015280667, XM_015288489, XM_003641244, XM_015282958, XM_015289027, XM_015276503, XM_004943723, XM_015276499, XM_015284730, XM_015298532, XM_004935191,
XM_015291385, XM_015280448, XM_015275777, XM_015291659, XM_015278182, XM_015293738, XM_004943442, XM_015289820, XM_015293181, XM_004947259, XM_015286163, XM_015290852, XM_015297142, XM_015295840, XM_015288490, XM_015288495, XM_015283026, XM_015288484, XM_004949410, XM_015295836, XM_015297247, XM_015279324, XM_015276304, XM_015280389, XM_015293033,
XM_421853, XM_015281142, XM_015290091, XM_001234328, XM_015291899, NM_204278, XM_015276716, XM_003642123, XM_015275474, XM_015278347, XM_015293030, XM_015278183, XM_015277567, XM_015282415, XM_015293028, XM_015298564, XM_004949286, XM_015287945, XM_015288290, XM_015295785, XM_015288509, XM_015288471, XM_015288121, XM_015288316, XM_015277235,
XM_015283134, XM_015294351, XM_015286762, XM_015288475, XM_015285055, XM_015281832, XM_015284690, XM_015281305, XM_015298207, XM_015293018, XM_015288518, XM_015281140, XM_015278045, XM_015296380, XM_015295481, XM_015278187, XM_015275234, XM_015290252, XM_015280444, XM_015293637, XM_015294264, XM_015284967, XM_015288398, XM_015278056, XM_015283509,
XM_015289359, XM_015291901, XM_004935577, XM_015298933, XM_015288313, XM_015299020, XM_001231916, XM_015278887, XM_015275709, XM_015297468, XM_015288310, XM_015278363, XM_015284526, XM_015277780, XM_015290667, XM_015291902, XM_015293177, XM_015292386, XM_015295758, XM_015288487, XM_015278058, XM_015292585, XM_015282211, XM_015293023, XM_015277946,
XM_015284094, XM_015295480, XM_015298535, XM_015279888, XM_015290853, XM_015286606, XM_015298573, XM_015291988, XM_015295865, XM_015282582, XM_015286767, XM_015292642, XM_015285054, XM_015276500, XM_015288504, XM_015280443, XM_015289771, XM_015285667, XM_420237, XM_416018, XM_015282565, XM_004936108, XM_015289456, XM_015283135, XM_417061,
XM_015298528, XM_015292784, XM_015288485, XM_015288128, XM_015285890, XM_004945336, XM_015298556, XM_015280562, XM_015288473, XM_015293022, XM_428938, XM_015288308, XM_015293027, XM_015277834, XM_015293037, XM_015286764, XM_015277319, XM_015294589, XM_015288508, XM_015293464, XM_004935194, XM_015284948, XM_015282981, XM_015289489, XM_015290668,
XM_015286604, XM_015282511, XM_015292586, XM_015298594, XM_004942264, XM_015277237, XM_015277800, XM_015284397, XM_015275556, XM_015284968, XM_015296376, XM_015289884, XM_015290333, XM_015300112, XM_417506, XM_015286879, XM_015290670, XM_015286769, XM_004949283, XM_015294263, XM_015286162, XM_015291656, XM_015286795, XM_015288481, XM_015288496,
XM_015276310, XM_015288478, XM_015281838, XM_015284959, XM_015291653, XM_015279004, XM_015294262, XM_015280446, XM_015290375, XM_015276909, XM_015283435, XM_015293032, XM_015287339, XM_015288477, XM_015284199, XM_015281648, XM_015278888, XM_015293361, XM_015277146, XM_015286605, XM_015285300, XM_004940785, XM_015295759, XM_015279699, XM_015289768,
XM_004937046, XM_015281234, XM_015283512, XM_015284398, XM_015297242, XM_015288307, XM_015276502, XM_015278959, XM_015278922, XM_015298706, XM_015282793, XM_015294593, XM_015287081, XM_015286609, XM_015299022, XM_015288497, XM_015294143, XM_015273863, XM_015286602, XM_015288155, XM_015289410, XM_004945607, XM_015283846, XM_015285053, XM_015288499,
XM_415281, XM_015293019, XM_015290913, XM_004935234, XM_015287083, XM_015289393, XM_420778, XM_015278509, XM_015280210, XM_015276104, XM_015288311, XM_015285483, XM_015280559, XM_015288520, XM_015287355, XM_015275283, XM_015295484, XM_015285423, XM_004947452, XM_015288480, XM_015286765, XM_015283515, XM_015289692, XM_422773, XM_015293039,
XM_015279206, XM_015286149, XM_015278054, XM_015296623, XM_015290335, XM_015292936, XM_015280557, XM_015293038, XM_015281831, XM_004943828, XM_015291654, XM_015286601, XM_015294457, XM_015279397, XM_015290673, XM_015278929, XM_015280450, XM_015293026, XM_015277399, XM_015295487, XM_015291898, XM_015288309, XM_015280376, XM_003641286, XM_004936109,
XM_015293035, XM_015284396, XM_015292584, XM_004949282, XM_015292417, XM_004935478, XM_015278482, XM_001231540, XM_015297371, XM_015297246, XM_015295837, XM_015276224, XM_015282842, XM_004938488, XM_015290948, XM_015284965, XM_015286512, XM_015284394, XM_015288493, XM_015283508, XM_015281836, XM_015282141, XM_015279399, XM_015293020, XM_015288488,
XM_015278649, XM_015276501, XM_015289023, XM_015283123, XM_015287387, XM_015282570, XM_015280105, XM_015295483, XM_015275987, XM_015288288, XM_015286169, XM_015278073, XM_015288515, XM_015283511, XM_015290847, XM_015295486, XM_015280558, XM_015290684, XM_015301124, XM_015290619, XM_015277030, XM_015275863, XM_015295488, XM_004942633, XM_015273860,
XM_015292588, XM_015273871, XM_015299023, XM_015290671, XM_015281833, XM_015276910, XM_015286154, XM_004942771, XM_015291658, XM_015290950, XM_015298873, XM_004949281, XM_015288498, XM_015282794, XM_015278362, XM_015282595, XM_015282365, XM_004947726, XM_015288486, XM_015290845, XM_015286763, XM_004942018, XM_015290848, XM_015298603, XM_015288305,
XM_015289726, XM_015293739, XM_015288476, XM_015290677, XM_015278349, XM_015287084, XM_015290674, XM_015287082, XM_015288511, XM_015278889, XM_015275959, XM_015281443, XM_004937871, XM_004945338, XM_015276908, XM_004938489, XM_015294594, XM_015282841, XM_015298548, XM_015298208, XM_015279877, XM_422361, XM_015293455, XM_004945340, XM_421964,
XM_015277773, XM_004938480, XM_015283520, XM_015280597, XM_004942813, XM_015293465, XM_015283089, XM_015286151, XM_015290912, XM_015284966, XM_015291661, XM_015282980, XM_015292379, XM_004949280, XM_015289876, XM_015275891, XM_001233410, XM_015300792, XM_015285083, XM_015295839, XM_015278480, XM_015290678, XM_015295784, XM_015288492, XM_015288317,
XM_015295760, XM_015288472, XM_015290421, XM_015295479, XM_015293641, XM_015285396, XM_004939343, XM_015275602, XM_015294063, XM_015285817, XM_015294455, XM_015283352, XM_015298609, XM_015280040, XM_015282737, XM_015284964, XM_015284200, XM_015277863, XM_015277805, XM_015288514, XM_004938282, XM_015283526, XM_015288482, XM_015292027, XM_015288491,
XM_015288470, XM_015282331, XM_015280483, XM_015289883, XM_015276724, XM_015289203, XM_015280560, XM_004942673, XM_003642990, XM_015286603, XM_015281650, XM_015275538, XM_015278826, XM_421946, XM_015295485, XM_015280485, XM_015299021, XM_015291900

microRNA: gga-miR-190b-3p
